# hsa-miR-95-5p

Organism: Homo sapiens
Source: DIANA-TarBase v9

Targets supported by HITS-CLIP (41):
ARCN1, ARHGAP21, ASH2L, CMPK1, CRAMP1, DLC1, ECPAS, ETS1, ETV1, FAM135A, FAT3, GPN1, HS6ST3, HSPA8, HTT, ITM2A, KCTD3, KMT2A, KMT5B, KRAS, LTN1, MBNL1, NRXN1, PCMTD1, PDHX,
PHYHIPL, PUS7L, QSER1, RAP2A, RCOR3, RICTOR, SGPP1, SRSF12, STAM, TIAM2, TMEM168, USP1, USP11, USP24, XPO1, XRCC5
